# Metabolism: mitochondria: ribosome

Organism: Caenorhabditis elegans
Source: WormCat

Genes (78):
- mrpl-49 (Large ribosomal subunit protein mL49)
- mrps-11 (Ribosomal protein S11)
- mrpl-35 (Large ribosomal subunit protein bL35m)
- mrpl-28 (Large ribosomal subunit protein bL28m)
- mrps-34 (Mitochondrial Ribosomal Protein, Small)
- rpl-37.1 (Ribosomal protein L37)
- mrpl-47 (Large ribosomal subunit protein uL29m)
- mrps-9 (Small ribosomal subunit protein uS9m)
- mrps-30 (Mitochondrial Ribosomal Protein, Small)
- mrpl-38 (Large ribosomal subunit protein mL38)
- mrpl-12 (Mitochondrial Ribosomal Protein, Large)
- MTCE.33
- mrpl-11 (Large ribosomal subunit protein uL11m)
- mrrf-1 (Ribosome-recycling factor, mitochondrial)
- mrpl-30 (39S ribosomal protein L30, mitochondrial)
- mrps-27 (Ig-like domain-containing protein)
- mrpl-34 (Large ribosomal subunit protein mL43)
- mrpl-10 (Large ribosomal subunit protein uL10m)
- mrpl-41 (Large ribosomal subunit protein mL41)
- mrpl-22 (Large ribosomal subunit protein uL22m)
- mrpl-17 (Large ribosomal subunit protein bL17m)
- mrps-18.C (28S ribosomal protein S18c, mitochondrial)
- mrps-18A (28S ribosomal protein S18a, mitochondrial)
- mrpl-4 (Large ribosomal subunit protein uL4m)
- mrpl-48 (Small ribosomal subunit protein uS10 domain-containing protein)
- mrpl-19 (Large ribosomal subunit protein bL19m)
- F45E12.5 (60S ribosomal protein L23;Large ribosomal subunit protein uL14m)
- mrps-5 (Small ribosomal subunit protein uS5m)
- mrpl-24 (Large ribosomal subunit protein uL24m)
- F53F4.11 (Ribosomal L1 domain-containing protein)
- rplp-2.1 (Large ribosomal subunit protein P2)
- mrpl-39 (Mitochondrial Ribosomal Protein, Large)
- mrpl-53 (Mitochondrial Ribosomal Protein, Large)
- mrpl-51 (Large ribosomal subunit protein mL51)
- mrpl-13 (Ribosomal protein L13)
- mrpl-16 (Large ribosomal subunit protein uL16m)
- mrpl-21 (Large ribosomal subunit protein bL21m)
- mrps-33 (Small ribosomal subunit protein mS33)
- mrpl-50 (Large ribosomal subunit protein mL50)
- T07A9.14 (Small ribosomal subunit protein eS24)
- mrps-24 (Small ribosomal subunit protein uS3m)
- mrps-35 (Small ribosomal subunit protein mS35 mitochondrial conserved domain-containing protein)
- mrps-26 (Small ribosomal subunit protein mS26)
- mrps-28 (Mitochondrial Ribosomal Protein, Small)
- mrpl-36 (Ribosomal protein)
- mrpl-20 (Mitochondrial Ribosomal Protein, Large)
- mrpl-40 (Large ribosomal subunit protein mL40)
- mrps-22 (Mitochondrial Ribosomal Protein, Small)
- mrpl-2 (Large ribosomal subunit protein uL2 C-terminal domain-containing protein;Ribosomal_L2_C domain-containing protein)
- mrps-2 (Small ribosomal subunit protein uS2m)
- mrps-15 (Small ribosomal subunit protein uS15m)
- prmt-4 (Methyltransferase domain-containing protein)
- M01E5.2 (Mitochondrial ribosome-associated GTPase 2)
- mrpl-55 (39S ribosomal protein L55, mitochondrial)
- mrps-7 (Small ribosomal subunit protein uS7m)
- mrpl-32 (Large ribosomal subunit protein bL32m)
- T26G10.3 (Small ribosomal subunit protein eS24)
- mrps-25 (Small ribosomal subunit protein mS25)
- mrpl-15 (Large ribosomal subunit protein uL15m)
- mrpl-45 (Large ribosomal subunit protein mL45)
- mrpl-54 (Large ribosomal subunit protein mL54)
- let-858 (Pre-mRNA-splicing factor CWC22 homolog)
- mrps-12 (Small ribosomal subunit protein uS12m)
- mrpl-46 (Large ribosomal subunit protein mL46)
- mrpl-9 (Large ribosomal subunit protein bL9m)
- mrps-14 (Small ribosomal subunit protein uS14m)
- mrps-23 (Small ribosomal subunit protein mS23)
- mrpl-1 (39S ribosomal protein L1, mitochondrial)
- mrps-21 (Mitochondrial Ribosomal Protein, Small)
- mrps-17 (Small ribosomal subunit protein uS17m)
- mrps-31 (Small ribosomal subunit protein mS31)
- mrps-18C (Large ribosomal subunit protein uL3m)
- rpl-27A (Large ribosomal subunit protein uL15)
- mrps-16 (Small ribosomal subunit protein bS16m)
- mrps-6 (Small ribosomal subunit protein bS6m)
- mrpl-18 (Large ribosomal subunit protein uL18m)
- mrpl-37 (Large ribosomal subunit protein mL37)
- mrps-18B (28S ribosomal protein S18-2, mitochondrial)
